# ribophagy

Organism: Arabidopsis thaliana
Source: Gene Ontology annotations
Aspect: biological process
Evidence codes: IBA biological aspect of ancestor

The selective degradation of mature ribosomes by macroautophagy.

Genes annotated directly (1):
- AT4G30790 (autophagy-like protein): involved in, IBA

Identifier: GO:0034517
Parent terms: is a macroautophagy
